Organism: Homo sapiens
Source: Harmonizome dataset DisGeNET Gene-Disease Associations
Set type: disease
Association: gene-disease associations curated from genetic association studies
Measurement: genetic association by data aggregation from genome-wide association and other genetic association studies

Genes (39):
- ACTB (actin beta)
- AFG3L2 (AFG3 like matrix AAA peptidase subunit 2)
- AHSG (alpha 2-HS glycoprotein)
- CA8 (carbonic anhydrase 8 (inactive))
- CARS2 (cysteinyl-tRNA synthetase 2, mitochondrial)
- CLN3 (CLN3 lysosomal/endosomal transmembrane protein, battenin)
- CLN5 (CLN5 lysosomal BMP synthase)
- COQ8A (coenzyme Q8A)
- COQ9 (coenzyme Q9)
- COX5A (cytochrome c oxidase subunit 5A)
- COX8A (cytochrome c oxidase subunit 8A)
- CPOX (coproporphyrinogen oxidase)
- CSTB (cystatin B)
- EPM2A (EPM2A glucan phosphatase, laforin)
- FGF21 (fibroblast growth factor 21)
- HSPB1 (heat shock protein family B (small) member 1)
- HSPB2 (heat shock protein family B (small) member 2)
- HSPB3 (heat shock protein family B (small) member 3)
- IL1A (interleukin 1 alpha)
- IL1B (interleukin 1 beta)
- MMP1 (matrix metallopeptidase 1)
- MT-ATP6 (mitochondrially encoded ATP synthase 6)
- MT-CO2 (mitochondrially encoded cytochrome c oxidase II)
- MT-ND5 (mitochondrially encoded NADH dehydrogenase 5)
- NAE1 (NEDD8 activating enzyme E1 subunit 1)
- OPA1 (OPA1 mitochondrial dynamin like GTPase)
- PLXNA2 (plexin A2)
- POLG (DNA polymerase gamma, catalytic subunit)
- PRKCD (protein kinase C delta)
- PRPF6 (pre-mRNA processing factor 6)
- RARS2 (arginyl-tRNA synthetase 2, mitochondrial)
- RFX3 (regulatory factor X3)
- SLC25A4 (solute carrier family 25 member 4)
- SOD2 (superoxide dismutase 2)
- SPG7 (SPG7 matrix AAA peptidase subunit, paraplegin)
- TK2 (thymidine kinase 2)
- TNFSF10 (TNF superfamily member 10)
- TPP1 (tripeptidyl peptidase 1)
- TRMU (tRNA mitochondrial 2-thiouridylase)

Gene list: Merrf Syndrome
OMIM mapping confirmed by DO. [SN]. (Human Disease Ontology, DOID_310)
Link: https://www.disgenet.org/browser/0/1/0/C0162672
